Organism: Danio rerio
Source: Gene Ontology annotations
Aspect: biological process
Evidence codes: IBA biological aspect of ancestor; IEA electronic annotation

Genes annotated directly (5):
- aarsd1 (alanyl-tRNA synthetase domain containing 1): involved in, IBA
- dnajc2 (DnaJ heat shock protein family (Hsp40) member C2): involved in, IEA
- gatc (glutamyl-tRNA amidotransferase subunit C): involved in, IEA
- si:ch211-153b23.3 (si:ch211-153b23.3): involved in, IBA
- si:ch211-153b23.4 (si:ch211-153b23.4): involved in, IBA

Further genes annotated to more specific terms (6):
- aars2 (alanyl-tRNA synthetase 2, mitochondrial (putative))
- dtd1 (D-aminoacyl-tRNA deacylase 1)
- iars1 (isoleucyl-tRNA synthetase 1)
- iars2 (isoleucyl-tRNA synthetase 2, mitochondrial)
- lars1b (leucyl-tRNA synthetase 1b)
- vars1 (valyl-tRNA synthetase 1)

GO term: regulation of translational fidelity
Any process that modulates the ability of the translational apparatus to interpret the genetic code.
Identifier: GO:0006450
Synonyms: regulation of translational accuracy
Parent terms: is a regulation of biological quality
Child terms with annotated genes: aminoacyl-tRNA metabolism involved in translational fidelity (7)
